Relapsing-remitting multiple sclerosis
Homo sapiens, miEAA, MNDR precursor

microRNAs (9):
- hsa-let-7b
- hsa-let-7c
- hsa-let-7d
- hsa-let-7g
- hsa-let-7i
- hsa-mir-15a
- hsa-mir-16-1
- hsa-mir-21
- hsa-mir-326
